# gap junction channel activity

Organism: Caenorhabditis elegans
Source: Gene Ontology annotations
Aspect: molecular function
Evidence codes: IBA biological aspect of ancestor; IDA direct assay; IMP mutant phenotype; ISS sequence or structural similarity

A wide pore channel activity that enables a direct cytoplasmic connection from one cell to an adjacent cell. The gap junction can pass large solutes as well as electrical signals between cells. Gap junctions consist of two gap junction hemi-channels, or connexons, one contributed by each membrane through which the gap junction passes.

Genes annotated directly (8):
- unc-9 (Innexin;Innexin unc-9): enables, IDA PMID:19432959; IMP PMID:33238150; ISS; IBA
- inx-22 (Innexin): enables, IBA; ISS PMID:19502483
- inx-8 (Innexin-8): enables, ISS; IBA; ISS PMID:12064609
- nlr-1 (Neurexin like receptor 1): enables, IMP PMID:33238150
- unc-7 (Innexin;Innexin unc-7): enables, IDA PMID:19432959; ISS; IBA
- inx-14 (Innexin-14): enables, ISS; IBA; ISS PMID:19502483
- inx-3 (Innexin-3): enables, IMP PMID:33238150; ISS; IBA
- inx-19 (Innexin-19): enables, IDA PMID:17512411; IBA

Genes annotated directly: enables, IBA (7):
che-7, inx-13, inx-15, inx-18, inx-20, inx-21, inx-9

Genes annotated directly: enables, ISS; IBA (10):
inx-11 inx-2 eat-5 inx-16 inx-17 inx-7 inx-5 inx-12 inx-6 inx-10

Identifier: GO:0005243
Synonyms: innexin channel activity
Parent terms: is a wide pore channel activity
Child terms with annotated genes: gap junction hemi-channel activity (16)
